microRNA set: RNA Polymerase III Chain Elongation
Species: Homo sapiens
Database: miEAA, miRPathDB Reactome mature

microRNAs (6):
- hsa-miR-1915-5p
- hsa-miR-200c-5p
- hsa-miR-331-3p
- hsa-miR-4678
- hsa-miR-550a-3p
- hsa-miR-8057
